# Oridonin

Organism: Homo sapiens
Source: Probes & Drugs

Targets (7):
- AKT1 (AKT serine/threonine kinase 1): inhibitor; biochemical pActivity 5.08
- AKT2 (AKT serine/threonine kinase 2): inhibitor; biochemical pActivity 5.05
- BRS3 (bombesin receptor subtype 3): agonist; biochemical pActivity 6.62
- NLRP3 (NLR family pyrin domain containing 3): inhibitor; biochemical pActivity 7.28; cellular pActivity 5.29
- REP: inhibitor; covalent
- S100B (S100 calcium binding protein B): inhibitor; covalent
- XPO1 (exportin 1): inhibitor; covalent
